GO term: establishment of sister chromatid cohesion
Species: Candida albicans SC5314
Database: Gene Ontology annotations
Description: The process in which the sister chromatids of a replicated chromosome become associated with each other during S phase.
Identifier: GO:0034085
Parent terms: is a cell cycle process; part of sister chromatid cohesion
Child terms with annotated genes: establishment of mitotic sister chromatid cohesion (1)
Aspect: biological process
Evidence codes: IBA biological aspect of ancestor

Genes annotated directly (1):
- CAALFM_C201240CA (uncharacterized protein): involved in, IBA

Further genes annotated to more specific terms (1):
- CAALFM_C407220CA (cohesin-loading factor complex subunit)
